GO term: regulation of T cell receptor signaling pathway
Species: Bos taurus
Database: Gene Ontology annotations
Description: Any process that modulates the frequency, rate or extent of signaling pathways initiated by the cross-linking of an antigen receptor on a T cell.
Identifier: GO:0050856
Synonyms: regulation of T lymphocyte receptor signaling pathway; regulation of T lymphocyte receptor signalling pathway; regulation of T-cell receptor signaling pathway; regulation of T-cell receptor signalling pathway; regulation of T-lymphocyte receptor signaling pathway; regulation of T-lymphocyte receptor signalling pathway
Parent terms: is a regulation of antigen receptor-mediated signaling pathway
Regulates: regulates T cell receptor signaling pathway
Child terms with annotated genes: negative regulation of T cell receptor signaling pathway (17); positive regulation of T cell receptor signaling pathway (11)
Aspect: biological process
Evidence codes: IEA electronic annotation

Genes annotated directly (2):
- PTPRC (protein tyrosine phosphatase receptor type C): involved in, IEA
- RC3H1 (ring finger and CCCH-type domains 1): involved in, IEA

Further genes annotated to more specific terms (28):
BTRC CARD11 CBLB CD226 CD274 CD28 CD80 CD81 CSK CTLA4 FGL1 FYN IKBKG ITPRIPL1 KCNN4 LAG3 LAPTM5 NECTIN2 PDCD1 PDCD1LG2 PHPT1 PRKD2 PTPRJ PVRIG SLA2
TESPA1 THY1 TRAT1
